Transcription factor: ZNF487 (zinc finger protein 487)
Species: Homo sapiens
Database: ChEA3 tissue library, osteoblast
Content: genes co-expressed with the factor in samples of this tissue

Co-expressed genes (300):
CIBAR1, SPATA7, ANKAR, RP11-437B10.1, IRAK1BP1, RP11-147I3.1, RPS15AP6, CNTLN, RP4-597J3.1, BEND6, RP11-2H8.4, RP11-709A23.2, CCDC66, ZNF254, ZNF277, RP11-705C15.2, CEP162, ZNF280D, RP11-123C21.3, MRPS21P9, RP11-160A9.3, RB1CC1, FBXO25, CTD-2370N5.3, VMA21,
PALS2, ZNF250, MRPS30, RP11-33B1.1, DNAH14, GTPBP10, RP11-8L18.2, DPY19L2P3, AKR7L, H3C1, RP11-254B13.4, RP11-551L14.4, H3C2, H4C1, FAM135A, PRDM5, ZNF426, CEP70, SLC2A3P4, AP002962.1, VAPA, HECA, RP11-507M3.1, AP004289.1, H2BC14,
SPAG16, DNAI4, CTD-2540L5.9, H3C11, SPATA17, PPP1R26P1, NPM1P11, PIGB, RPS4XP6, H1-3, CYP20A1, ZNF563, H3C13, DPH6, H2BC17, TSPAN19, H4C11, ZNF543, CTB-50L17.14, ZNF625, TAS2R18P, ZNF480, RP11-106D4.3, ACSM2B, H2AC8,
TANK, PPP1R2, ARL5A, C16orf54, MGAT4EP, BMP2KL, FNTA, ZNF141, GCFC2, CTD-2568A17.1, EFCAB7, C6orf163, CTC-422A18.1, PRPF18, RP11-697N18.1, BICC1, RP11-299L17.1, POTEG, ANGEL2, ARHGAP12, ZNF586, H3C3, RP3-472M2.2, STPG4, PHF14,
ICA1L, RP11-106E7.1, ICE2, PHF3, ENPP7P8, ZNF680, DTWD1, TDRD3, BSPRY, WASHC3, ZNRF2, ZNF626, UTP23, H2AC16, SCGB2B2, NOTCH2NLA, UBE3D, ELK4, UBE2D4, PCM1, APLF, C3orf49, LIN7C, EPC1, H2AC12,
ATMIN, LCN15, RP1-169K13.3, PTBP2, ATP6V1G1P7, RGS17P1, ETFRF1, C8orf44, EML6, RP11-578F21.1, BROX, ZNF121, STXBP4, ZNF33A, ITPRID1, ST8SIA1, ADGB, ARL13B, KIAA1143, H2AC13, DRC9, RESF1, SNX7, PTPN4, DCLRE1C,
MIER1, SBF2, CLLU1, ZBTB20, ZNF782, GIMAP2, MTERF1, NUDT3, H2AC11, UGT1A1, SMIM8, GLRA3, TRAPPC3L, ACAT1, SLC25A51, PMPCB, MTIF2, LZIC, ZNF264, SYCP3, ZNF652, JMY, CCNB2P1, H4C3, NPHP1,
PMS1, H1-1, NECAB1, LCORL, TCP11L2, RAP2A, PTCH2, RP11-312B8.2, SPATA6L, EFCAB5, EFCAB6, ZNF876P, LYPLAL1, TBC1D32, PPP2R5C, ERN2, IFT57, SPTLC3, DDR2, ABRAXAS1, RAB33B, BBIP1, HIPK3, TTC39C, EIF2A,
TEX35, FBXO36, EVI2A, MAPK9, ZNF595, NPAT, LRRC19, ZFP14, H3C10, RP11-484L7.2, CCDC171, RPL12P29, POLR2M, TMEM33, SLC22A25, H2BC7, KRABD5, RP11-368J21.3, DLG2, CCDC91, AGO3, DYNC2LI1, H2AC14, H2AC17, ATG5,
RP11-1023L17.1, CLCN3P1, ADAM3A, RP11-226E21.4, EYA1, KLF4P1, KRR1, H2BC3, H3C7, MPPED2, BAZ2B, H4C6, RP11-453N18.1, GDAP2, CLPS, SLC24A2, LDHAL6A, TULP4, LHFPL5, RP11-317B17.4, KIAA0825, RIMKLBP2, APPL1, IFT74, BCORP1,
H3C12, FAM76A, CREBRF, MAGEB10, SCAI, ACAP1, CHP1, IL7, CTC-250P20.1, TTC19, ZNF585A, CASP6, RP11-157K17.5, ARL14EP, HSPE1P26, WARS2, DENND2C, GALK2, ZNF638, RP11-330C7.3, BCKDHB, ACSM5, SOX4, ATF2, VSTM1,
PYGO1, RGSL1, TTC32, CEP95, ZNF557, CIBAR1P2, BNIP2, SACK1A, KATNA1, MDM4, RP3-405J10.5, RAB22A, RPL21P23, NRSN1, EIF3E, SAMD13, APOL6, LACTB2, SAYSD1, HOGA1, METTL9, AC000367.1, IFT88, MAK, CTD-3236F5.1
